Phenotype: Dv5 neuroblast
Species: Drosophila melanogaster
Database: FlyBase phenotype annotations (phenotypic class, or the anatomical structure affected)
Description: Neuroblast 5 of the ventral deutocerebrum.
Identifier: FBbt:00005964
Parent terms: is a ventral deutocerebral neuroblast

Genes whose perturbation gives this phenotype (1):
- vnd (ventral nervous system defective): vnd<6> (embryonic stage 11) PMID:17038517
